Gene set: MP_INCREASED_DIAMETER_OF_TIBIA
Species: Mus musculus
Database: MSigDB 2026.2.Mm, Mammalian Phenotype Ontology
Description: increased width of the cross-sectional distance that extends from one lateral edge of the tibia, through its center and to the opposite lateral edge
Exact source: MP:0008162

Members (7):
Cd44, Col2a1, Ctsk, Cxxc5, Fgf9, Socs2, Tnfsf11
